hyperinsulinemic hypoglycemia(DOID:13317)
Caenorhabditis elegans, WormEnrichr library Human Diseases from WormBase 2018

Set type: genes linked to a human disease

Genes (17):
daf-2, hxk-1, mct-6, irk-3, mct-1, mct-2, mct-5, mct-3, B0272.3, gem-1, mct-4, irk-2, F54C8.1, hxk-3, gdh-1, irk-1, hxk-2
